Relations of Homo sapiens TPM2 in MSigDB transcription factor motif sets, through Pathway Commons

TPM2 has its expression controlled by CEBPB; ESRRA; ETS2; GCM1; HNF4A; HOXA9; HSF1; HSF2; JUN; MAZ; MEF2A; MEIS1; MYC; MYCN; MYOD1; NKX2-1; PITX2; PPARA; REPIN1; SP1; SPI1; SRF; TBP; TCF3; ZIC1.